# sugar-phosphatase activity

Organism: Homo sapiens
Source: Harmonizome dataset GO Molecular Function Annotations 2023
Set type: molecular function
Association: gene-molecular function associations from curated gene annotations
Measurement: association by literature curation

Catalysis of the reaction: sugar phosphate + H2O = sugar + phosphate. (Gene Ontology, GO_0050308)

Genes (7):
- PFKFB3 (6-phosphofructo-2-kinase/fructose-2,6-biphosphatase 3)
- PFKFB4 (6-phosphofructo-2-kinase/fructose-2,6-biphosphatase 4)
- PFKFB2 (6-phosphofructo-2-kinase/fructose-2,6-biphosphatase 2)
- FBP1 (fructose-bisphosphatase 1)
- TIGAR (TP53 induced glycolysis regulatory phosphatase)
- PFKFB1 (6-phosphofructo-2-kinase/fructose-2,6-biphosphatase 1)
- KHSRP (KH-type splicing regulatory protein)

Link: http://amigo.geneontology.org/amigo/term/GO:0050308
